Organism: Caenorhabditis elegans
Source: Alliance of Genome Resources disease annotations
Evidence codes: IEA electronic annotation

Associated genes (1):
- T22D1.3 (CBS domain-containing protein;Inosine-5'-monophosphate dehydrogenase): implicated via orthology, IEA based on IMPDH1 (Hsa)

Disease: Leber congenital amaurosis 11
A Leber congenital amaurosis that has material basis in mutation n the IMPDH1 gene on chromosome 7q31.3-q32.
Identifier: DOID:0110216
Synonyms: LCA11
Parent terms: is a autosomal dominant disease; is a Leber congenital amaurosis
